# Gait, Widebased

Organism: Homo sapiens
Source: DisGeNET, curated associations
Class: Finding

Associated genes (4):
- L1CAM (L1 cell adhesion molecule): score 0.30; CTD; 1 papers
- SOD1 (superoxide dismutase 1): score 0.30; CTD; 1 papers
- MSL3 (MSL complex subunit 3): score 0.30; CTD; 1 papers
- TTC19 (tetratricopeptide repeat domain 19): score 0.30; CTD; 1 papers

UMLS: C0751832
